# B-cell lymphoma cell

Organism: Mus musculus
Source: TISSUES (Jensen lab), knowledge channel; confidence from 1 to 5
Aspect: BrendaTissueOBO

A cell of a group of heterogeneous lymphoid tumors generally expressing one or more B-cell antigens or representing malignant transformations of B-lymphocytes.

Genes annotated directly: confidence 4, UniProtKB-RC (5):
Chrac1, Golga5, Pole3, Rabac1, Ube2i

Identifier: BTO:0001690
Parent terms: is a lymphoma cell
